# WP113 TGF beta Signaling Pathway2

Organism: Mus musculus
Source: miEAA, miRWalk Pathways mature

microRNAs (65):
mmu-miR-149-5p, mmu-miR-301b-3p, mmu-mir-132, mmu-miR-26b-5p, mmu-miR-200c-3p, mmu-miR-9-5p, mmu-miR-27b-3p, mmu-miR-338-3p, mmu-miR-30c-5p, mmu-miR-351-5p, mmu-miR-34c-5p, mmu-miR-34b-5p, mmu-miR-192-5p, mmu-miR-20a-5p, mmu-miR-23a-3p, mmu-miR-503-5p, mmu-miR-19b-3p, mmu-miR-190a-5p, mmu-miR-200b-3p, mmu-miR-297a-5p, mmu-miR-106a-5p, mmu-miR-124-3p, mmu-miR-155-5p, mmu-miR-324-3p, mmu-miR-141-3p,
mmu-miR-30a-5p, mmu-miR-93-5p, mmu-miR-122-5p, mmu-miR-26a-5p, mmu-miR-217-5p, mmu-miR-200a-3p, mmu-miR-16-5p, mmu-miR-106b-5p, mmu-mir-483, mmu-miR-298-5p, mmu-miR-541-5p, mmu-miR-15a-5p, mmu-miR-455-3p, mmu-miR-30e-5p, mmu-miR-125b-5p, mmu-miR-199a-3p, mmu-miR-181a-5p, mmu-miR-140-5p, mmu-miR-23b-3p, mmu-miR-205-5p, mmu-mir-137, mmu-miR-136-5p, mmu-miR-223-3p, mmu-miR-17-5p, mmu-miR-24-3p,
mmu-miR-7b-5p, mmu-miR-146a-5p, mmu-miR-204-5p, mmu-miR-218-5p, mmu-miR-132-3p, mmu-miR-211-5p, mmu-miR-2861, mmu-miR-133a-3p, mmu-miR-135a-5p, mmu-let-7b-5p, mmu-miR-429-3p, mmu-miR-18a-5p, mmu-miR-340-5p, mmu-miR-215-5p, mmu-miR-425-5p
